Organism: Homo sapiens
Source: DisGeNET, all sources
Class: Congenital Abnormality

Score 0.3 or more (2):
MKS1, DACT1

Score 0.1 to 0.3 (28):
- COL18A1 (collagen type XVIII alpha 1 chain)
- POMT1 (protein O-mannosyltransferase 1)
- CSPP1 (centrosome and spindle pole associated protein 1)
- TMEM67 (transmembrane protein 67)
- FKTN (fukutin)
- GLI3 (GLI family zinc finger 3)
- HOXD13 (homeobox D13)
- LAMB1 (laminin subunit beta 1)
- LARGE1 (LARGE xylosyl- and glucuronyltransferase 1)
- KIAA0586 (KIAA0586)
- B4GAT1 (beta-1,4-glucuronyltransferase 1)
- RPGRIP1L (RPGRIP1 like)
- C2CD3 (C2 domain containing 3 centriole elongation regulator)
- B9D1 (B9 domain containing 1)
- GMPPB (GDP-mannose pyrophosphorylase B)
- POMT2 (protein O-mannosyltransferase 2)
- TMEM138 (transmembrane protein 138)
- POMGNT1 (protein O-linked mannose N-acetylglucosaminyltransferase 1 (beta 1,2-))
- CYP26B1 (cytochrome P450 family 26 subfamily B member 1)
- INPP5E (inositol polyphosphate-5-phosphatase E)
- CC2D2A (coiled-coil and C2 domain containing 2A)
- FKRP (fukutin related protein)
- TMEM231 (transmembrane protein 231)
- TXNDC15 (thioredoxin domain containing 15)
- CEP290 (centrosomal protein 290)
- B9D2 (B9 domain containing 2)
- POMK (protein O-mannose kinase)
- TMEM107 (transmembrane protein 107)

Score below 0.1, mostly text-mined (3):
- SMARCC1 (SWI/SNF related BAF chromatin remodeling complex subunit C1)
- TCTN1 (tectonic family member 1)
- DNAI3 (dynein axonemal intermediate chain 3)

Disease: Occipital Encephalocele
UMLS: C0014067
